Set: PMC4928187 F2
Species: Homo sapiens
Database: Enrichr library PFOCR Pathways 2023
Study: PMC4928187
Set type: genes read from a pathway figure of a published paper
Resource: https://pfocr.wikipathways.org/

Genes (9):
PSD, ACP3, PEMT, SCD, PGP, LPA, SOD1, PC, PCX
